Organism: Macaca mulatta
Source: Gene Ontology annotations
Aspect: biological process
Evidence codes: IBA biological aspect of ancestor; IEA electronic annotation

Genes annotated directly (1):
- NME6 (NME/NM23 nucleoside diphosphate kinase 6): involved in, IBA; IEA

Genes annotated directly: involved in, IEA (4):
BMP4 BMP7 TOM1L1 TOM1L2

Further genes annotated to more specific terms (23):
- A0A1D5QZV0
- ATM (ATM serine/threonine kinase)
- BUB1 (BUB1 mitotic checkpoint serine/threonine kinase)
- BUB1B (BUB1 mitotic checkpoint serine/threonine kinase B)
- BUB3 (BUB3 mitotic checkpoint protein)
- FBXO5 (F-box protein 5)
- HASPIN (histone H3 associated protein kinase)
- IK (IK cytokine)
- KNTC1 (kinetochore associated 1)
- MAD1L1 (mitotic arrest deficient 1 like 1)
- MAD2L1 (mitotic arrest deficient 2 like 1)
- PLK1 (polo like kinase 1)
- RAD21 (RAD21 cohesin complex component)
- SPDL1 (spindle apparatus coiled-coil protein 1)
- TEX14 (testis expressed 14, intercellular bridge forming factor)
- TPR (translocated promoter region, nuclear basket protein)
- TRIP13 (thyroid hormone receptor interactor 13)
- TTK (TTK protein kinase)
- USP44 (ubiquitin specific peptidase 44)
- ZNF207 (zinc finger protein 207)
- ZW10 (zw10 kinetochore protein)
- ZWILCH (zwilch kinetochore protein)
- ZWINT (ZW10 interacting kinetochore protein)

GO term: negative regulation of mitotic nuclear division
Any process that stops, prevents or reduces the rate or extent of mitosis. Mitosis is the division of the eukaryotic cell nucleus to produce two daughter nuclei that, usually, contain the identical chromosome complement to their mother.
Identifier: GO:0045839
Synonyms: down regulation of mitosis; down-regulation of mitosis; downregulation of mitosis; negative regulation of mitosis
Parent terms: is a regulation of mitotic nuclear division; is a negative regulation of cell cycle process; is a negative regulation of mitotic cell cycle; is a negative regulation of nuclear division
Regulates: negatively regulates mitotic nuclear division
Child terms with annotated genes: negative regulation of mitotic metaphase/anaphase transition (23)
